# Oral Pain

Organism: Homo sapiens
Source: Harmonizome dataset DisGeNET Gene-Phenotype Associations
Set type: phenotype
Association: gene-phenotype associations curated from genetic association studies
Measurement: genetic association by data aggregation from genome-wide association and other genetic association studies

Genes (9):
IFIH1, SMS, OPRK1, STAR, DMP1, TNF, OPRM1, COMT, OTULIN

Link: https://www.disgenet.org/browser/0/1/0/C0221776
